Organism: Mus musculus
Source: miEAA, miRTarBase mature

microRNAs (20):
mmu-miR-101c mmu-miR-1195 mmu-miR-1199-5p mmu-miR-139-5p mmu-miR-1896 mmu-miR-1934-5p mmu-miR-1946a mmu-miR-298-5p mmu-miR-3058-5p mmu-miR-3082-5p mmu-miR-3089-5p mmu-miR-340-5p mmu-miR-5126 mmu-miR-5135 mmu-miR-546 mmu-miR-665-3p mmu-miR-673-5p mmu-miR-709 mmu-miR-759 mmu-miR-804

microRNA set: Thap2
